Organism: Homo sapiens
Source: Harmonizome dataset CTD Gene-Chemical Interactions
Set type: chemical
Association: gene-chemical associations by manual literature curation
Measurement: association by literature curation

Genes (9):
ALB, CYP1A2, DDC, HPRT1, MAOA, MPO, POR, TH, TPH1

Gene list: 3-amino-1-methyl-5H-pyrido(4,3-b)indole
A pyridoindole that has formula C12H11N3. (Chemical Entities of Biological Interest Ontology, CHEBI_34328)
Link: http://ctdbase.org/detail.go?type=chem&acc=C019133
